Organism: Homo sapiens
Source: Enrichr library Rare Diseases AutoRIF Gene Lists
Set type: genes associated with a disease
Resource: https://amp.pharm.mssm.edu/geneshot/

Genes (10):
DBP EMX2 FAS FES GBE1 HP NF1 PAFAH1B1 TSC1 TSC2

Gene list: Bilateral generalized polymicrogyria
